# Stat6 (signal transducer and activator of transcription 6)

Organism: Mus musculus
Source: TFLink, small-scale evidence

Targets (20):
- Il9 (interleukin 9): chromatin immunoprecipitation assay, inferred by curator [GTRD, TRRUST]; PMID 23727894, 29087512, 27924024
- Adam8 (a disintegrin and metallopeptidase domain 8): chromatin immunoprecipitation assay, inferred by curator [GTRD, TRED]; PMID 27924024, 17202159
- Gata3 (GATA binding protein 3): chromatin immunoprecipitation assay, inferred by curator [GTRD, TRRUST]; PMID 21605467, 29087512, 27924024
- Il6 (interleukin 6): chromatin immunoprecipitation assay, inferred by curator [GTRD, TRED]; PMID 27924024, 17202159
- Fcer2a (Fc receptor, IgE, low affinity II, alpha polypeptide): inferred by curator [TRRUST]; PMID 9686563, 29087512
- Il24 (interleukin 24): inferred by curator [TRRUST]; PMID 29087512, 21357535
- Bcl2l1 (BCL2-like 1): chromatin immunoprecipitation assay, inferred by curator [GTRD, TRRUST]; PMID 29087512, 11369758, 27924024
- Il1r1 (interleukin 1 receptor, type I): chromatin immunoprecipitation assay, inferred by curator [GTRD, TRED]; PMID 27924024, 17202159
- Zfp157 (zinc finger protein 157): inferred by curator [TRRUST]; chromatin immunoprecipitation assay, inferred by curator [GTRD, TRRUST]; PMID 29087512, 23315963, 27924024; chromatin immunoprecipitation assay, inferred by curator [GTRD, TRRUST]; PMID 29087512, 27924024, 23315963
- Hand2 (heart and neural crest derivatives expressed 2): chromatin immunoprecipitation assay, inferred by curator [GTRD, TRRUST]; PMID 29087512, 27924024, 19324016
- Ncoa3 (nuclear receptor coactivator 3): inferred by curator [TRED]; chromatin immunoprecipitation assay, inferred by curator [GTRD, TRED]; PMID 17202159, 27924024; inferred by curator [TRRUST]; PMID 29087512, 15145939
- Gfi1 (growth factor independent 1 transcription repressor): inferred by curator [TRRUST]; PMID 29087512, 19505891
- Foxp3 (forkhead box P3): inferred by curator [TRRUST]; PMID 18400747, 29087512
- Cops2 (COP9 signalosome subunit 2): chromatin immunoprecipitation assay, inferred by curator [GTRD, TRRUST]; PMID 29087512, 27924024, 9199300
- Tfec (transcription factor EC): chromatin immunoprecipitation assay, inferred by curator [GTRD, TRRUST]; PMID 15908341, 29087512, 27924024
- Itgb3 (integrin beta 3): chromatin immunoprecipitation assay, inferred by curator [GTRD, TRED, TRRUST]; PMID 17202159, 11241672, 29087512, 27924024
- Il4 (interleukin 4): chromatin immunoprecipitation assay, inferred by curator [GTRD, TRRUST]; PMID 25037220, 8760793, 12218118, 27924024, 29087512
- Csn2 (casein beta): inferred by curator [TRRUST]; PMID 29087512, 9199300
- Tnf (tumor necrosis factor): chromatin immunoprecipitation assay, inferred by curator [GTRD, TRED, TRRUST]; PMID 17202159, 11028563, 29087512, 27924024
- Egr1 (early growth response 1): chromatin immunoprecipitation assay, inferred by curator [GTRD, TRRUST]; PMID 29087512, 16951379, 27924024
